Organism: Xenopus laevis
Source: Alliance of Genome Resources disease annotations
Evidence codes: IEA electronic annotation

Associated genes (2):
- p2rx2.L (purinergic receptor P2X, ligand gated ion channel, 2 L homeolog): implicated via orthology, IEA based on P2RX2 (Hsa)
- p2rx2.S (purinergic receptor P2X, ligand gated ion channel, 2 S homeolog): implicated via orthology, IEA based on P2RX2 (Hsa)

Disease: autosomal dominant nonsyndromic deafness 41
An autosomal dominant nonsyndromic deafness that is characterized by postlingual onset with flat progressive hearing loss and has material basis in autosomal dominant inheritance of heterozygous mutation in the purinergic receptor P2X 2 gene (P2RX2) on chromosome 12q24.
Identifier: DOID:0110567
Synonyms: autosomal dominant deafness 41; AUTOSOMAL DOMINANT NONSYNDROMIC HEARING LOSS 41; DFNA41; P2RX2-related condition
Parent terms: is a autosomal dominant nonsyndromic deafness
